Organism: Homo sapiens
Source: Gene Ontology annotations
Aspect: biological process
Evidence codes: IBA biological aspect of ancestor; IDA direct assay; IEA electronic annotation; IMP mutant phenotype; ISS sequence or structural similarity; NAS non-traceable author statement; TAS traceable author statement

Genes annotated directly (18):
- SRSF1 (serine and arginine rich splicing factor 1): involved in, IDA PMID:8940107
- BCLAF3 (BCLAF1 and THRAP3 family member 3): involved in, IEA
- PQBP1 (polyglutamine binding protein 1): involved in, IMP PMID:23512658; IBA; IEA
- DDX17 (DEAD-box helicase 17): involved in, IMP PMID:24275493; IMP PMID:24910439; IBA; IEA
- CDK13 (cyclin dependent kinase 13): involved in, TAS PMID:16721827; ISS; IEA
- RSRC1 (arginine and serine rich coiled-coil 1): involved in, IEA; IBA
- DDX5 (DEAD-box helicase 5): involved in, IMP PMID:24275493; IMP PMID:24910439; IBA
- SFPQ (splicing factor proline and glutamine rich): involved in, IMP PMID:19874820; IBA
- DHX9 (DExH-box helicase 9): involved in, IMP PMID:28221134
- STRAP (serine/threonine kinase receptor associated protein): involved in, IEA
- NCBP1 (nuclear cap binding protein subunit 1): involved in, NAS PMID:21536667
- SRSF6 (serine and arginine rich splicing factor 6): involved in, IDA PMID:22767602
- HNRNPM (heterogeneous nuclear ribonucleoprotein M): involved in, IMP PMID:19874820
- SLU7 (spliceosome associated SLU7): involved in, IDA PMID:15728250
- NCBP2 (nuclear cap binding protein subunit 2): involved in, NAS PMID:21536667
- SCNM1 (sodium channel modifier 1): involved in, ISS; IEA
- RBM17 (RNA binding motif protein 17): involved in, IMP PMID:17589525; IBA
- CELF4 (CUGBP Elav-like family member 4): acts upstream of or within, IDA PMID:19720736

Genes annotated directly: involved in, IBA (6):
CLASRP HNRNPU HNRNPUL1 HNRNPUL2 PUF60 SFSWAP

Complexes and other annotated entities (1):
- Nuclear cap-binding complex: involved in, NAS PMID:21536667

GO term: alternative mRNA splicing, via spliceosome
The process of generating multiple mRNA molecules from a given set of exons by differential use of exons from the primary transcript(s) to form multiple mature mRNAs that vary in their exon composition.
Identifier: GO:0000380
Synonyms: alternative nuclear mRNA splicing, via spliceosome
Parent terms: is a mRNA splicing, via spliceosome
